# MP:0003896 prolonged PR interval

Organism: Mus musculus
Source: Enrichr library MGI Mammalian Phenotype 2017
Set type: genes associated with a phenotype

Genes (21):
Epha3, Tbx5, Pbx3, Dmpk, Syne1, Lmna, Hadhb, Gja5, Eya3, Nkx2-5, Emd, Ighmbp2, Gdf15, Grtp1, Mir208a, Vegfb, Scn5a, Gja1, Phf19, Kcnq1, Cacna1d
